AUCCUUG
Mus musculus, miEAA, miRBase Seed family mature

microRNAs (2):
- mmu-miR-362-5p
- mmu-miR-500-5p
